# PE(20:4(5Z,8Z,11Z,14Z)/20:2(11Z,14Z))

Organism: Homo sapiens
Source: Harmonizome dataset HMDB Metabolites of Enzymes
Set type: metabolite
Association: protein-metabolite associations by manual literature curation
Measurement: association by literature curation

Genes (42):
PLA2G4B, SELENOI, PEBP1, ATP8B1, ABHD4, PLA2G1B, PLA2G2E, PLA2G5, PISD, PEMT, ATP8B3, PLD3, PLSCR2, ATP10A, ATP11C, PLSCR5, PLA2G12B, PLA2G4A, PLA2G2F, PLD1, PLSCR1, ATP11B, ATP8A2, PEBP4, NAPEPLD,
PLSCR3, PLD4, ATP8A1, ATP10D, PLA2G3, PLTP, PLA2G6, PLD2, ATP11A, PLSCR4, ATP10B, CEPT1, PLA2G10, ATP9A, ATP8B2, PLA2G2D, ATP8B4

Link: http://www.hmdb.ca/metabolites/HMDB09396
